GO term: phosphatidylinositol-3,4-bisphosphate 4-phosphatase activity
Species: Rattus norvegicus
Database: Gene Ontology annotations
Description: Catalysis of the reaction: 1-phosphatidyl-1D-myo-inositol 3,4-bisphosphate + H2O = 1-phosphatidyl-1D-myo-inositol 3-phosphate + phosphate.
Identifier: GO:0016316
Parent terms: is a phosphatidylinositol phosphate 4-phosphatase activity; is a phosphatidylinositol-3,4-bisphosphate phosphatase activity
Aspect: molecular function
Evidence codes: IBA biological aspect of ancestor; IDA direct assay; IEA electronic annotation; ISO sequence orthology; TAS traceable author statement

Genes annotated directly (2):
- Inpp4b (inositol polyphosphate-4-phosphatase type II B): enables, IDA PMID:9295334; IEA; IBA; ISO
- Inpp4a (inositol polyphosphate-4-phosphatase type I A): enables, TAS PMID:7608176; IEA; IBA; ISO
